Intracranial arteriovenous malformation
Homo sapiens, Enrichr library Rare Diseases AutoRIF Gene Lists

Set type: genes associated with a disease
Resource: https://amp.pharm.mssm.edu/geneshot/

Genes (144):
- AAAS (aladin WD repeat nucleoporin)
- ABO (ABO, alpha 1-3-N-acetylgalactosaminyltransferase and alpha 1-3-galactosyltransferase)
- ABR (ABR activator of RhoGEF and GTPase)
- ACVRL1 (activin A receptor like type 1)
- ADA (adenosine deaminase)
- AFP (alpha fetoprotein)
- AGA (aspartylglucosaminidase)
- AIDA (axin interactor, dorsalization associated)
- ALK (ALK receptor tyrosine kinase)
- ANG (angiogenin)
- ANGPTL4 (angiopoietin like 4)
- APOE (apolipoprotein E)
- AQP4 (aquaporin 4)
- ARC (activity regulated cytoskeleton associated protein)
- ASL (argininosuccinate lyase)
- BAD (BCL2 associated agonist of cell death)
- BCR (BCR activator of RhoGEF and GTPase)
- BDNF (brain derived neurotrophic factor)
- C2 (complement C2)
- C3 (complement C3)
- C5 (complement C5)
- C6 (complement C6)
- C7 (complement C7)
- CASP3 (caspase 3)
- CAST (calpastatin)
- CCM2 (CCM2 scaffold protein)
- CD34 (CD34 molecule)
- CD68 (CD68 molecule)
- CFD (complement factor D)
- CHIA (chitinase acidic)
- COIL (coilin)
- DAO (D-amino acid oxidase)
- DAP (death associated protein)
- DBP (D-box binding PAR bZIP transcription factor)
- DCN (decorin)
- DLL4 (delta like canonical Notch ligand 4)
- DPT (dermatopontin)
- ECD (ecdysoneless cell cycle regulator)
- EMB (embigin)
- EPHB4 (EPH receptor B4)
- ERAS (ES cell expressed Ras)
- FAP (fibroblast activation protein alpha)
- FAS (Fas cell surface death receptor)
- FES (FES proto-oncogene, tyrosine kinase)
- FGF2 (fibroblast growth factor 2)
- FLT1 (fms related receptor tyrosine kinase 1)
- GAA (alpha glucosidase)
- GAL (galanin and GMAP prepropeptide)
- GAN (gigaxonin)
- GARS1 (glycyl-tRNA synthetase 1)
- GFAP (glial fibrillary acidic protein)
- GIP (gastric inhibitory polypeptide)
- GK (glycerol kinase)
- GLA (galactosidase alpha)
- HBM (hemoglobin subunit mu)
- HEBP1 (heme binding protein 1)
- HES1 (hes family bHLH transcription factor 1)
- HIF1A (hypoxia inducible factor 1 subunit alpha)
- HMOX1 (heme oxygenase 1)
- HP (haptoglobin)
- ICAM1 (intercellular adhesion molecule 1)
- IDE (insulin degrading enzyme)
- IL1B (interleukin 1 beta)
- IL6 (interleukin 6)
- ITGB8 (integrin subunit beta 8)
- JAG1 (jagged canonical Notch ligand 1)
- KDR (kinase insert domain receptor)
- KIN (Kin17 DNA and RNA binding protein)
- KRAS (KRas proto-oncogene, GTPase)
- KRIT1 (KRIT1 ankyrin repeat containing)
- KY (kyphoscoliosis peptidase)
- LARS1 (leucyl-tRNA synthetase 1)
- LUM (lumican)
- MAL (mal, T cell differentiation protein (MAL blood group))
- MARCO (macrophage receptor with collagenous structure)
- MCC (MCC regulator of Wnt signaling pathway)
- MIF (macrophage migration inhibitory factor)
- MIP (major intrinsic protein of lens fiber)
- MKI67 (marker of proliferation Ki-67)
- MMD (monocyte to macrophage differentiation associated)
- MMP3 (matrix metallopeptidase 3)
- MMP9 (matrix metallopeptidase 9)
- MMUT (methylmalonyl-CoA mutase)
- MOK (MOK protein kinase)
- MPO (myeloperoxidase)
- MRAS (muscle RAS oncogene homolog)
- MSN (moesin)
- MTR (5-methyltetrahydrofolate-homocysteine methyltransferase)
- MVD (mevalonate diphosphate decarboxylase)
- MVP (major vault protein)
- NES (nestin)
- NET1 (neuroepithelial cell transforming 1)
- NF1 (neurofibromin 1)
- NFE2L2 (NFE2 like bZIP transcription factor 2)
- NMS (neuromedin S)
- NMU (neuromedin U)
- NOS3 (nitric oxide synthase 3)
- NOTCH1 (notch receptor 1)
- NOTCH4 (notch receptor 4)
- NPPB (natriuretic peptide B)
- NPY (neuropeptide Y)
- NSF (N-ethylmaleimide sensitive factor, vesicle fusing ATPase)
- NUCLEOLIN (nucleolin multifunctional protein)
- OCLN (occludin)
- PAM (peptidylglycine alpha-amidating monooxygenase)
- PCNA (proliferating cell nuclear antigen)
- PDCD10 (programmed cell death 10)
- PDGFB (platelet derived growth factor subunit B)
- PDGFRB (platelet derived growth factor receptor beta)
- PKD2 (polycystin 2, transient receptor potential cation channel)
- POLE (DNA polymerase epsilon, catalytic subunit)
- POMC (proopiomelanocortin)
- PRKN (parkin RBR E3 ubiquitin protein ligase)
- PTEN (phosphatase and tensin homolog)
- PVR (PVR cell adhesion molecule)
- RAN (RAN, member RAS oncogene family)
- RASA1 (RAS p21 protein activator 1)
- RECK (reversion inducing cysteine rich protein with kazal motifs)
- REN (renin)
- RHO (rhodopsin)
- RHOA (ras homolog family member A)
- SACS (sacsin molecular chaperone)
- SARAF (store-operated calcium entry associated regulatory factor)
- SCD (stearoyl-CoA desaturase)
- SCT (secretin)
- SLC2A1 (solute carrier family 2 member 1)
- SMAD4 (SMAD family member 4)
- STAR (steroidogenic acute regulatory protein)
- STAT3 (signal transducer and activator of transcription 3)
- STH (saitohin)
- STRADA (STE20 related adaptor alpha)
- TEC (tec protein tyrosine kinase)
- TF (transferrin)
- TGFB1 (transforming growth factor beta 1)
- THBS1 (thrombospondin 1)
- TLE5 (TLE family member 5, transcriptional modulator)
- TNF (tumor necrosis factor)
- TNN (tenascin N)
- TRIO (trio Rho guanine nucleotide exchange factor)
- TTPA (alpha tocopherol transfer protein)
- VEGFA (vascular endothelial growth factor A)
- VIM (vimentin)
- VIP (vasoactive intestinal peptide)
- VWF (von Willebrand factor)
